PMC7730007 F8
Homo sapiens, Enrichr library PFOCR Pathways 2023

Study: PMC7730007
Set type: genes read from a pathway figure of a published paper
Resource: https://pfocr.wikipathways.org/

Genes (9):
- AKT2 (AKT serine/threonine kinase 2)
- AKT3 (AKT serine/threonine kinase 3)
- MAPK12 (mitogen-activated protein kinase 12)
- MAPK4 (mitogen-activated protein kinase 4)
- MAPK7 (mitogen-activated protein kinase 7)
- PLCB1 (phospholipase C beta 1)
- PLCB2 (phospholipase C beta 2)
- SMPD2 (sphingomyelin phosphodiesterase 2)
- SPHK2 (sphingosine kinase 2)
